Organism: Homo sapiens
Source: Enrichr library PFOCR Pathways 2023
Set type: genes read from a pathway figure of a published paper
Resource: https://pfocr.wikipathways.org/

Genes (33):
- ADH1A (alcohol dehydrogenase 1A (class I), alpha polypeptide)
- ADH1B (alcohol dehydrogenase 1B (class I), beta polypeptide)
- ARAP3 (ArfGAP with RhoGAP domain, ankyrin repeat and PH domain 3)
- CD3D (CD3 delta subunit of T-cell receptor complex)
- CDC42EP3 (CDC42 effector protein 3)
- CDR2 (cerebellar degeneration related protein 2)
- CEBPA (CCAAT enhancer binding protein alpha)
- CORO1A (coronin 1A)
- CPNE7 (copine 7)
- CTDSP1 (CTD small phosphatase 1)
- DSC3 (desmocollin 3)
- ERF (ETS2 repressor factor)
- ETHE1 (ETHE1 persulfide dioxygenase)
- EVPL (envoplakin)
- GTSE1 (G2 and S-phase expressed 1)
- IRF8 (interferon regulatory factor 8)
- KLF2 (KLF transcription factor 2)
- MAP2 (microtubule associated protein 2)
- MAP2K1 (mitogen-activated protein kinase kinase 1)
- MT-ND2 (mitochondrially encoded NADH dehydrogenase 2)
- MT-ND5 (mitochondrially encoded NADH dehydrogenase 5)
- MYC (MYC proto-oncogene, bHLH transcription factor)
- PMM2 (phosphomannomutase 2)
- RAB25 (RAB25, member RAS oncogene family)
- SEPTIN6 (septin 6)
- STAT5A (signal transducer and activator of transcription 5A)
- STAT5B (signal transducer and activator of transcription 5B)
- TADA2B (transcriptional adaptor 2B)
- TP53 (tumor protein p53)
- TPP2 (tripeptidyl peptidase 2)
- ZFP385B
- ZMIZ1 (zinc finger MIZ-type containing 1)
- ZNF385B (zinc finger protein 385B)

Gene set: PMC5943339 F4
Study: PMC5943339
